Set: Coccygodynia
Species: Homo sapiens
Database: Enrichr library Rare Diseases AutoRIF ARCHS4 Predictions
Set type: genes associated with a disease
Resource: https://amp.pharm.mssm.edu/geneshot/

Genes (200):
HERC1 AGL MYOZ1 MYOM2 CNFN SPINK5 MYH8 NIBAN1 APOBEC2 PPL USP24 STYXL2 CTNNA3 UBR3 PLN ZFPM2 SMPX BTBD1 FATE1 LNPEP SCEL MYOT CFL2 TNNI2 TNNC1
SLMAP DHRS7C ATP2A1 CMYA5 CASQ1 CORO6 LDB3 PYGM KLHL31 SPRR2A KIF13A TCEA3 FRY ASB2 PDLIM3 SMG1 MYO18B SMCO1 YPEL2 VPS13D NT5C1A WNK1 KRT13 SMYD1 TMEM154
FHOD3 C10orf71 AMHR2 MYBPC1 SGCA PPP1R3A PADI2 FILIP1 KRT78 SNX13 KRT4 MYPN ALPK2 AC096949.1 TNNT3 NEB MYH1 MYF6 WT1 ERBIN CA3 CASQ2 SLK SYNE1 TRIM54
XPO4 AKAP13 KLHL40 RHCG TXLNB PPP2R3A TNNC2 PPP1R3B SRL ENO3 RP11-766F14.2 XIRP2 MYADML2 SNTA1 TTN BLTP1 SLN SMCHD1 SSH2 TCAP SYNM UBR2 TMEM26 USP25 LAMA2
CEP350 GPD1L OBSCN OPTN SPINK7 TMPRSS11B TRDN CSRP3 FYCO1 VPS13C CITED1 STRN RICTOR TACC2 RYR1 BIRC6 LPP CAVIN4 PDE4DIP CH17-472G23.4 TGM3 DOCK5 PLCL1 MYOM1 FBXO32
SYNE2 SOS2 MYL1 SMTNL2 LMOD2 MUC21 A2ML1 LYPD2 USP13 MYOM3 MUC7 TMEM38A TCP11L2 SCN4A TECRL ATP1B4 HSDL2 UNC45B PWWP3B MUC22 CRYBG3 GATA4 FITM1 SERPINA5 NEBL
USP15 LRRC2 SPRR3 KLK13 FBXO40 MYL11 SYNPO2L INHBB RPL3L PCNX1 RNF169 ZYG11B DHH ATG2B SGCG KLHL41 RPTN LRRC39 MBNL2 PPP1R12B TAB3 AMPD1 CRNN PGM5 MACF1
FBN2 VWA8 HIPK3 CKMT2 ACTN2 SLC47A1 PRKAA2 PPP1R3C PDLIM5 SECISBP2L ALPK3 CCDC141 JPH2 CYP11A1 DCAF6 WDFY3 CACNA1S NRK HSD11B1 SVIL RBM24 SMTNL1 AC013461.1 AL109923.1 NRAP
